bone mineralization involved in bone maturation
Macaca mulatta, Gene Ontology annotations

The deposition of hydroxyapatite, involved in the progression of the skeleton from its formation to its mature state.

Identifier: GO:0035630
Parent terms: is a bone mineralization; part of ossification involved in bone maturation
Aspect: biological process
Evidence codes: IBA biological aspect of ancestor; IEA electronic annotation

Genes annotated directly (3):
- CCDC154 (coiled-coil domain containing 154): involved in, IBA
- PHOSPHO1 (phosphoethanolamine/phosphocholine phosphatase 1): involved in, IBA
- IGF1 (insulin like growth factor 1): involved in, IEA
